Gene list: LINC02297
Species: Homo sapiens
Database: Enrichr library lncHUB lncRNA Co-Expression
Set type: genes whose expression correlates most with the named gene across public RNA-seq samples
Resource: https://amp.pharm.mssm.edu/lnchub/

Genes (100):
POTEM, SLC30A4, PRIM2, DMXL1, NEDD4L, PMEPA1, ACP3, ATP2C1, TRIM68, NPDC1, ERGIC1, PIGH, ZNF613, PRAC2, SMS, ZNF350, CDK19, PPP3CA, KLK4, LMAN1L, CPNE4, ENDOD1, NWD1, TGM4, SPDEF,
TRPV6, TMPRSS2, MESP1, GOLM1, NDRG3, GLO1, ZNF615, RNF41, STEAP2, ZNF761, RCAN3, PLPP1, NEFH, RAB3B, FBXO25, CHRNA2, NAALADL2, SPON2, OR2T5, FOLH1, TXNDC16, CREB3L4, TESK2, CHRM1, PRAC1,
RFPL2, PGM3, MSMB, CPLX3, SLC4A4, ARHGAP6, NAAA, DHRS7, CWH43, STEAP1, TRIM36, FAAH, PDLIM5, HOXB13, ENTPD5, CANT1, ARG2, SYT7, POTEG, BBS4, PNPLA7, PAK1IP1, CAMKK2, RWDD2A, ARFGAP3,
TRPM8, ANO7, PABPC1L2B, KLK3, SORD, SLC45A3, RDH11, MTREX, TRPM4, NANS, POTEH, PDE9A, ADPRM, OR2T29, GABRG3, H2BC21, TSPAN1, SEC22C, TMEFF2, PLPP6, CAB39L, TUT7, NKX3-1, ABCC4, MIOS
